# relaxation of muscle

Organism: Danio rerio
Source: Gene Ontology annotations
Aspect: biological process
Evidence codes: IEA electronic annotation

A process in which the extent of muscle contraction is reduced. Muscle relaxation can involve a number of processes including the removal of calcium from the cytoplasm to the sarcoplasmic reticulum lumen through the action of Ca2+ ATPases. In some muscles, calcium-independent pathways also play a role in muscle relaxation by decreasing the phosphorylation state of myosin light chain.

Genes annotated directly (1):
- p2ry1 (purinergic receptor P2Y1): involved in, IEA

Identifier: GO:0090075
Parent terms: is a muscle system process
